# Mpp3-4, Blood

Organism: Mus musculus
Source: singleCellBase
Tissue: Blood

Markers, PMID 30561324 (3):
Cd48, Sca1, Lin-c-kit

Papers: Murine HSCs contribute actively to native hematopoiesis but with reduced differentiation capacity upon aging
